# negative regulation of cyclic-nucleotide phosphodiesterase activity

Organism: Homo sapiens
Source: Gene Ontology annotations
Aspect: biological process
Evidence codes: ISS sequence or structural similarity

Any process that stops or reduces the rate of cyclic nucleotide phosphodiesterase activity, the catalysis of the reaction: nucleotide 3',5'-cyclic phosphate + H2O = nucleotide 5'-phosphate.

Genes annotated directly (1):
- GNAT1 (G protein subunit alpha transducin 1): involved in, ISS

Identifier: GO:0051344
Synonyms: 3',5' cyclic nucleotide phosphodiesterase inhibitor; down regulation of cyclic nucleotide phosphodiesterase activity; down-regulation of cyclic nucleotide phosphodiesterase activity; downregulation of cyclic nucleotide phosphodiesterase activity; negative regulation of 3',5' cyclic nucleotide phosphodiesterase activity; negative regulation of cyclic nucleotide phosphodiesterase activity
Parent terms: is a negative regulation of hydrolase activity
